# Optic atrophy polyneuropathy deafness

Organism: Homo sapiens
Source: Enrichr library Rare Diseases AutoRIF Gene Lists
Set type: genes associated with a disease
Resource: https://amp.pharm.mssm.edu/geneshot/

Genes (25):
ATL1, BSCL2, CYP7B1, ERLIN2, FA2H, GCK, GJC2, KIF1A, KIF5A, L1CAM, NIPA1, OPA1, PLP1, REEP1, SLC16A2, SLC25A4, SLC33A1, SPART, SPAST, SPG11, SPG21, SPG7, WASHC5, ZFYVE26, ZFYVE27
